Organism: Caenorhabditis elegans
Source: Gene Ontology annotations
Aspect: molecular function
Evidence codes: IBA biological aspect of ancestor; IEA electronic annotation

Genes annotated directly (1):
- ethe-1 (Metallo-beta-lactamase domain-containing protein): enables, IEA; IBA

GO term: sulfur dioxygenase activity
Catalysis of the reaction: S-sulfanylglutathione + O2 + H2O = sulfite + glutathione + 2 H+.
Identifier: GO:0050313
Synonyms: sulphur dioxygenase activity
Parent terms: is a oxidoreductase activity, acting on single donors with incorporation of molecular oxygen, incorporation of two atoms of oxygen
